atrial cardiac muscle tissue morphogenesis
Danio rerio, FishEnrichr library Phenotype GeneRIF Predicted zscore

Set type: genes predicted for the term from their co-expression with genes already linked to it

Genes (91):
- actc2 (actin, alpha, cardiac muscle 2)
- adgra2 (adhesion G protein-coupled receptor A2)
- ahr2 (aryl hydrocarbon receptor 2)
- angptl2b (angiopoietin like 2b)
- aqp8a.1 (aquaporin 8a, tandem duplicate 1)
- avpr1aa (arginine vasopressin receptor 1Aa)
- bmp10 (bone morphogenetic protein 10)
- cav1 (caveolin 1)
- cdh2 (cadherin 2, type 1, N-cadherin (neuronal))
- cdh5 (cadherin 5)
- cdon (cell adhesion associated, oncogene regulated)
- cmlc1 (cardiac myosin light chain-1)
- creb3l2 (cAMP responsive element binding protein 3 like 2)
- dtnba (dystrobrevin, beta a)
- dusp6 (dual specificity phosphatase 6)
- ednraa (endothelin receptor type Aa)
- efnb2b (ephrin B2b)
- epas1b (endothelial PAS domain protein 1b)
- ephb4b (eph receptor B4b)
- fgf3 (fibroblast growth factor 3)
- flncb (filamin C, gamma b (actin binding protein 280))
- flt1 (fms related receptor tyrosine kinase 1)
- foxc1a (forkhead box C1a)
- foxc1b (forkhead box C1b)
- gapdh (glyceraldehyde-3-phosphate dehydrogenase)
- gas6 (growth arrest specific 6)
- gata5 (GATA binding protein 5)
- gata6 (GATA binding protein 6)
- ghrb (growth hormone receptor b)
- gna12a (G protein subunit alpha 12a)
- gpib (glucose-6-phosphate isomerase b)
- heg1 (heart development protein with EGF like domains 1)
- hspa12b (heat shock protein family A (Hsp70) member 12B)
- hspb11 (heat shock protein, alpha-crystallin-related, b11)
- hspb7 (heat shock protein family B (small) member 7)
- igf2b (insulin like growth factor 2b)
- il6st (interleukin 6 cytokine family signal transduce)
- itga5 (integrin subunit alpha 5)
- itgb1a (integrin subunit beta 1a)
- jam3b (junctional adhesion molecule 3b)
- kank2 (KN motif and ankyrin repeat domains 2)
- kcnh6a (potassium voltage-gated channel subfamily H member 6a)
- kdr (kinase insert domain receptor (a type III receptor tyrosine kinase))
- lama5 (laminin subunit alpha 5)
- lpp (LIM domain containing preferred translocation partner in lipoma)
- lrrc39 (leucine rich repeat containing 39)
- ltbp3 (latent transforming growth factor beta binding protein 3)
- macf1a (microtubule actin crosslinking factor 1a)
- mcamb (melanoma cell adhesion molecule b)
- mef2ca (myocyte enhancer factor 2ca)
- meis1b (Meis homeobox 1 b)
- msna (moesin a)
- msrb3 (methionine sulfoxide reductase B3)
- mustn1b (musculoskeletal, embryonic nuclear protein 1b)
- mvp (major vault protein)
- myh10 (myosin, heavy chain 10, non-muscle)
- mylk3 (myosin light chain kinase 3)
- myo18ab (myosin XVIIIA b)
- myo1cb (myosin Ic, paralog b)
- myo1ea (myosin IEa)
- nkx2-5 (NK2 homeobox 5)
- notch1b (notch receptor 1b)
- nppa (natriuretic peptide A)
- nppb (natriuretic peptide B)
- plod1a (procollagen-lysine, 2-oxoglutarate 5-dioxygenase 1a)
- popdc2 (popeye domain cAMP effector 2)
- ppp2r3a (protein phosphatase 2, regulatory subunit B'', alpha)
- rbm24a (RNA binding motif protein 24a)
- rnf207b (ring finger protein 207b)
- rock2a (rho-associated, coiled-coil containing protein kinase 2a)
- sele (selectin E)
- slit3 (slit homolog 3 (Drosophila))
- smyd1b (SET and MYND domain containing 1b)
- spry4 (sprouty homolog 4 (Drosophila))
- styxl2 (serine/threonine/tyrosine interacting like 2)
- tbx20 (T-box transcription factor 20)
- tbx5a (T-box transcription factor 5a)
- tgfb2 (transforming growth factor, beta 2)
- tgfb3 (transforming growth factor, beta 3)
- tie1 (tyrosine kinase with immunoglobulin-like and EGF-like domains 1)
- tmem88a (transmembrane protein 88 a)
- tnnt2a (troponin T type 2a (cardiac))
- trim63a (tripartite motif containing 63a)
- trpv4 (transient receptor potential cation channel, subfamily V, member 4)
- unc45b (unc-45 myosin chaperone B)
- vclb (vinculin b)
- vdac2 (voltage-dependent anion channel 2)
- vgll4b (vestigial-like family member 4b)
- wwtr1 (WW domain containing transcription regulator 1)
- yap1 (Yes1 associated transcriptional regulator)
- zeb1b (zinc finger E-box binding homeobox 1b)
